Set: hsa-miR-425-5p
Species: Homo sapiens
Database: Harmonizome dataset MiRTarBase microRNA Targets
Link: http://mirtarbase.mbc.nctu.edu.tw/php/detail.php?mirtid=MIRT016648
Set type: microRNA
Association: target gene-microRNA associations from low-throughput or high-throughput microRNA targeting studies
Measurement: association by data aggregation

Genes (79):
AP3D1, ARIH1, ASCC3, ATP5MK, BAZ2A, BCOR, BEX4, BIRC5, CAND1, CCDC144NL, CCND1, CELF2, CKS1B, CLU, COPS7B, CRKL, DDX6, DENR, DHCR7, DICER1, DPYSL2, EIF3C, EIF3G, FAM89A, FOXK2,
GET1, GNB5, GPRASP3, GSK3B, HSP90AA1, IGSF1, INPP5E, KAT6A, KIFAP3, LCOR, LRP11, LRRC40, MAP2K6, MED22, MED4, MIDN, MZT1, NADK, NPNT, PABIR1, PABIR2, PDZD8, PIP4K2A, PLOD2, PPAT,
PPP1R15B, PPP2CB, PPRC1, PRR13, PSMD8, QKI, RABL6, RPS28, RRM2, RUFY2, RUSC1, SFT2D1, SHCBP1, SLC25A3, SMARCD1, SNRNP200, TAOK1, THOP1, TXN2, VPS39, WASF2, WDR6, YRDC, ZBTB10, ZBTB21,
ZNF148, ZNF417, ZNF700, ZNF805
